Organism: Mus musculus
Source: Gene Ontology annotations
Aspect: molecular function
Evidence codes: IDA direct assay; IEA electronic annotation; ISO sequence orthology

Genes annotated directly (4):
- Cyp1a1 (cytochrome P450, family 1, subfamily a, polypeptide 1): enables, IEA; ISO
- Cyp2e1 (cytochrome P450, family 2, subfamily e, polypeptide 1): enables, IEA; ISO
- Cyp4a10 (cytochrome P450, family 4, subfamily a, polypeptide 10): enables, IEA
- Cyp4f18 (cytochrome P450, family 4, subfamily f, polypeptide 18): enables, IDA PMID:16380383; ISO

Genes annotated directly: enables, ISO (5):
- Cyp2c29 (cytochrome P450, family 2, subfamily c, polypeptide 29)
- Cyp2c37 (cytochrome P450, family 2. subfamily c, polypeptide 37)
- Cyp2c38 (cytochrome P450, family 2, subfamily c, polypeptide 38)
- Cyp2c39 (cytochrome P450, family 2, subfamily c, polypeptide 39)
- Cyp2c50 (cytochrome P450, family 2, subfamily c, polypeptide 50)

GO term: long-chain fatty acid omega-1 hydroxylase activity
Catalysis of the reaction: an (omega-1)-ethyl long-chain fatty acid + O2 + reduced [NADPH-hemoprotein reductase] = an (omega-1)-hydroxy-long-chain fatty acid + H+ + H2O + oxidized [NADPH-hemoprotein reductase. A long-chain fatty acid has an aliphatic tail containing 13 to 22 carbons.
Identifier: GO:0120319
Parent terms: is a fatty acid omega-1 hydroxylase activity
